nphs2
Homo sapiens, Harmonizome dataset GeneRIF Biological Term Annotations

nephrosis 2, idiopathic, steroid-resistant (podocin). This gene encodes a protein that plays a role in the regulation of glomerular permeability. Mutations in this gene cause steroid-resistant nephrotic syndrome. Alternative splicing results in multiple transcript variants. [provided by RefSeq, Jul 2014] (NCBI Entrez Gene Database, 7827)

Set type: biological term
Association: gene-biological term associations from literature-supported statements describing functions of genes
Measurement: association by literature curation

Genes (7):
- ACTN4 (actinin alpha 4)
- KIRREL1 (kirre like nephrin family adhesion molecule 1)
- PLCE1 (phospholipase C epsilon 1)
- WT1 (WT1 transcription factor)
- LRRC7 (leucine rich repeat containing 7)
- NPHS1 (NPHS1 adhesion molecule, nephrin)
- NPHS2 (NPHS2 stomatin family member, podocin)
